# MCM8-MCM9 complex

Organism: Mus musculus
Source: Gene Ontology annotations
Aspect: cellular component
Evidence codes: IDA direct assay; IEA electronic annotation; ISO sequence orthology

A hexameric protein complex composed of MCM8 and MCM9 and involved in homologous recombination repair following DNA interstrand cross-links.

Genes annotated directly (2):
- Mcm8 (minichromosome maintenance 8 homologous recombination repair factor): part of, IDA PMID:22771120; IEA; ISO
- Mcm9 (minichromosome maintenance 9 homologous recombination repair factor): part of, IDA PMID:22771120; IEA; ISO

Identifier: GO:0097362
Parent terms: is a MCM complex
